Hsp90 protein binding
Candidozyma auris, Gene Ontology annotations

Binding to Hsp90 proteins, any of a group of heat shock proteins around 90kDa in size.

Identifier: GO:0051879
Synonyms: Hsp90 binding; Hsp90 class protein binding
Parent terms: is a heat shock protein binding
Aspect: molecular function
Evidence codes: IEA electronic annotation

Genes annotated directly (1):
- B9J08_004237: enables, IEA
